protein localization to cilium (GO:0061512)
Danio rerio, FishEnrichr library GO Biological Process 2018

Set type: genes annotated to a Gene Ontology biological process

Genes (20):
arl6, bbs1, cdh23, ift122, ift20, lhfpl5a, myo7aa, si:dkey-220f10, snx10a, tmem107, tmem107l, ttc21a, ttc21b, tub, tulp1a, tulp1b, tulp3, tulp4a, tulp4b, wdr35
